# ubiquitin conjugating enzyme activity

Organism: Candida albicans SC5314
Source: Gene Ontology annotations
Aspect: molecular function
Evidence codes: IBA biological aspect of ancestor; IEA electronic annotation

Isoenergetic transfer of ubiquitin from one protein to another via the reaction X-ubiquitin + Y = Y-ubiquitin + X, where both the X-ubiquitin and Y-ubiquitin linkages are thioester bonds between the C-terminal glycine of ubiquitin and a sulfhydryl side group of a cysteine residue.

Genes annotated directly (1):
- MMS2: enables, IEA

Genes annotated directly: enables, IEA; IBA (4):
- UBC13
- UBC4 (E2 ubiquitin-conjugating protein)
- UBC7
- RAD6 (E2 ubiquitin-conjugating protein)

Genes annotated directly: enables, IBA (6):
- CAALFM_C305680WA (E2 ubiquitin-conjugating protein)
- CDC34 (SCF E2 ubiquitin-protein ligase catalytic subunit)
- PEX4 (E2 ubiquitin-protein ligase peroxin 4)
- UBC8 (E2 ubiquitin-conjugating protein)
- CAALFM_C604280WA (E2 ubiquitin-conjugating protein)
- UBC15 (Ubc15p)

Identifier: GO:0061631
Parent terms: is a ubiquitin-protein transferase activity; is a ubiquitin-like protein conjugating enzyme activity
